Organism: Homo sapiens
Source: Harmonizome dataset GeneRIF Biological Term Annotations
Set type: biological term
Association: gene-biological term associations from literature-supported statements describing functions of genes
Measurement: association by literature curation

Genes (7):
CTRC, SPARC, MYOC, CTSB, CASR, SPINK1, TCF7L2

Gene list: tcp
